GO term: carbohydrate transmembrane transport
Species: Gallus gallus
Database: Gene Ontology annotations
Description: The process in which a carbohydrate is transported across a membrane.
Identifier: GO:0034219
Synonyms: carbohydrate membrane transport; transmembrane carbohydrate transport
Parent terms: is a carbohydrate transport; is a transmembrane transport
Child terms with annotated genes: monosaccharide transmembrane transport (28); glycerol transmembrane transport (6); carbohydrate import across plasma membrane (19)
Aspect: biological process
Evidence codes: IEA electronic annotation

Genes annotated directly: involved in, IEA (4):
- SLC5A10 (solute carrier family 5 member 10)
- SLC5A3 (solute carrier family 5 member 3)
- SLC5A9 (solute carrier family 5 member 9)
- TMEM144 (transmembrane protein 144)

Further genes annotated to more specific terms (31):
- PDZK1IP1 (PDZK1 interacting protein 1)
- SLC45A1 (solute carrier family 45, member 1)
- LOC112530906 (sodium/glucose cotransporter 2-like)
- AQP7 (aquaporin 7)
- SLC2A11 (solute carrier family 2 member 11)
- SLC2A2 (solute carrier family 2 member 2)
- LOC101751878 (solute carrier family 2, facilitated glucose transporter member 11-like)
- SLC2A1 (solute carrier family 2 member 1)
- SLC2A12 (solute carrier family 2 member 12)
- AQP3 (aquaporin 3)
- SLC2A8 (solute carrier family 2 member 8)
- LOC769554 (solute carrier family 2, facilitated glucose transporter member 11-like)
- SLC2A14 (solute carrier family 2 member 14)
- SLC2A11L4 (solute carrier family 2 member 11-like 4)
- SLC2A9L (solute carrier family 2, facilitated glucose transporter member 9-like)
- AQP1 (aquaporin 1)
- SLC2A11L5 (solute carrier family 2 member 11-like 5)
- SLC5A1 (solute carrier family 5 member 1)
- A0A8V0ZCX9
- SLC23A1 (solute carrier family 23 member 1)
- SLC2A5 (solute carrier family 2 member 5)
- HNF1A (HNF1 homeobox A)
- SLC45A2 (solute carrier family 45 member 2)
- FDFT1 (farnesyl-diphosphate farnesyltransferase 1)
- AQP2 (aquaporin 2)
- A0A8V0X5D3
- ZDHHC7 (zinc finger DHHC-type containing 7)
- SLC2A9 (solute carrier family 2 member 9)
- AQP11 (aquaporin 11)
- SLC2A11L1 (solute carrier family 2 member 11-like 1)
- AQP10 (aquaporin 10)
